# fungiform papilla morphogenesis

Organism: Canis lupus familiaris
Source: Gene Ontology annotations
Aspect: biological process
Evidence codes: IEA electronic annotation

The process in which the anatomical structures of the fungiform papilla are generated and organized. The fungiform papilla is a mushroom-shaped papilla of the tongue.

Genes annotated directly (1):
- SIX4 (SIX homeobox 4): involved in, IEA

Further genes annotated to more specific terms (1):
- HDAC1 (histone deacetylase 1)

Identifier: GO:0061197
Parent terms: is a anatomical structure morphogenesis; part of tongue morphogenesis; part of fungiform papilla development
Child terms with annotated genes: fungiform papilla formation (1)
